Organism: Homo sapiens
Source: Harmonizome dataset Pathway Commons Protein-Protein Interactions
Set type: interacting protein
Association: protein-protein associations from low-throughput or high-throughput protein-protein interaction data
Measurement: association by data aggregation

Genes (4):
HNF4A, STAM, ONECUT1, APP

Gene set: TBCK
TBC1 domain containing kinase. This gene encodes a protein that contains a protein kinase domain, a Rhodanase-like domain and the Tre-2/Bub2/Cdc16 (TBC) domain. The encoded protein is thought to play a role in actin organization, cell growth and cell proliferation by regulating the mammalian target of the rapamycin (mTOR) signaling pathway. This protein may also be involved in the transcriptional regulation of the components of the mTOR complex. Alternative splicing results in multiple transcript variants. [provided by RefSeq, Mar 2014] (NCBI Entrez Gene Database, 93627)
Link: http://www.ncbi.nlm.nih.gov/gene/93627
